Organism: Drosophila melanogaster
Source: Alliance of Genome Resources disease annotations
Evidence codes: IEA electronic annotation

Associated genes (3):
- CG6574 (uncharacterized protein): implicated via orthology, IEA based on SLC19A2 (Hsa), Slc19a2 (Mmu), folt-2 (Cel)
- CG14694 (uncharacterized protein): implicated via orthology, IEA based on SLC19A2 (Hsa), Slc19a2 (Mmu), folt-2 (Cel)
- CG17036 (uncharacterized protein): implicated via orthology, IEA based on SLC19A2 (Hsa), Slc19a2 (Mmu), folt-2 (Cel)

Disease: thiamine-responsive megaloblastic anemia syndrome
A syndrome that is characterized by megaloblastic anemia, non-type I diabetes mellitus, and sensorineural deafness where the anemia and sometimes diabetes is repsonsive to high doses of thiamine, and that has material basis in homozygous mutation in the solute carrier family 19 member 2 (SLC19A2) gene on chromosome 1q24.
Identifier: DOID:0090117
Synonyms: Abboud syndrome; Rogers syndrome; SLC19A2-RELATED CONDITION; thiamine metabolism dysfunction syndrome 1; thiamine metabolism dysfunction syndrome 1 (megaloblastic anemia, diabetes mellitus, and deafness type); thiamine-responsive anaemia syndrome
Parent terms: is a autosomal recessive disease; is a thiamine deficiency disease; is a sensorineural hearing loss; is a megaloblastic anemia; is a syndrome; is a diabetes mellitus
